proteoglycan binding
Rattus norvegicus, Gene Ontology annotations

Binding to a proteoglycan, any glycoprotein in which the carbohydrate units are glycosaminoglycans.

Identifier: GO:0043394
Parent terms: is a protein binding; is a carbohydrate derivative binding
Child terms with annotated genes: chondroitin sulfate proteoglycan binding (3); heparan sulfate proteoglycan binding (23); syndecan binding (8)
Aspect: molecular function
Evidence codes: IBA biological aspect of ancestor; IPI physical interaction; ISO sequence orthology

Genes annotated directly (4):
- Mfn2 (mitofusin 2): enables, IPI with Agrn PMID:25151458
- Ptn (pleiotrophin): enables, IPI with Gpc2 PMID:27671118; IPI with Ptprz1 PMID:8702927
- Fn1 (fibronectin 1): enables, IBA; ISO
- Col5a3 (collagen type V alpha 3 chain): enables, IPI with Gpc1 PMID:15383532; IPI with Hspg2 PMID:15383532

Genes annotated directly: enables, ISO (10):
- Slit2 (slit guidance ligand 2)
- Zg16b (zymogen granule protein 16B)
- Ctsb (cathepsin B)
- Col5a1 (collagen type V alpha 1 chain)
- Ctsk (cathepsin K)
- Comp (cartilage oligomeric matrix protein)
- Ctss (cathepsin S)
- Ctsl (cathepsin L)
- Col2a1 (collagen type II alpha 1 chain)
- Nid1 (nidogen 1)

Further genes annotated to more specific terms (27):
Agrn, Apoe, App, Atp1a3, Cfh, Chrd, Dag1, Fbln7, Fst, Gpnmb, Hpse, Hpse2, Hrg, Hrgl1, Itgam, Lipc, Lpl, Lrrtm4, Nf1, Pla2g2d, Ptprc, Ptprf, Ptprs, Sdcbp, Sema5a,
Slit1, Tnc
